abnormality of prothrombin
Homo sapiens, Harmonizome dataset GWASdb SNP-Phenotype Associations

An anomaly of clotting factor II, which is known as prothrombin, a vitamin K-dependent proenzyme that functions in the blood coagulation cascade. (Human Phenotype Ontology, HP_0012200)

Link: http://jjwanglab.org/gwasdb/gwasdb2/gwasdb2/go_trait/HP:0012200
Set type: phenotype
Association: gene-phenotype associations by manual GWAS curation
Measurement: genetic association by data aggregation from genome-wide association and other genetic association studies

Genes (9):
- KNG1 (kininogen 1)
- HRG (histidine rich glycoprotein)
- ABO (ABO, alpha 1-3-N-acetylgalactosaminyltransferase and alpha 1-3-galactosyltransferase)
- F7 (coagulation factor VII)
- F11 (coagulation factor XI)
- EDEM2 (ER degradation enhancing alpha-mannosidase like protein 2)
- F5 (coagulation factor V)
- AGBL1 (AGBL carboxypeptidase 1)
- TSBP1 (testis expressed basic protein 1)
